Organism: Homo sapiens
Source: Harmonizome dataset Roadmap Epigenomics Histone Modification Site Profiles
Set type: histone modification site profile
Association: gene-histone modification site profile associations by modification of histone near gene in cell or tissue
Measurement: histone DNA-binding by ChIP-seq

Genes (174):
MIR144, DNLZ, KBTBD4, WDR97, MIR4315-1, MIR4305, LOC100129148, MIR4467, SNORA36C, ILK, SLC5A11, MIR570, SNORA58, GNG3, ST7-AS2, NRON, MRI1, PSMC3IP, SNORD15B, MIR9-2, SNORD138, MIR4730, MIR186, MIR4701, MIR4769,
MIR34A, SNORD53, ZBED10P, PIK3CB, RPL19P12, LINC00102, LOC100507346, MIR4639, MIR302B, RMDN2, SNORD73A, JTB, ZNF446, LOC100506713, FAM174C, SLC25A41, MVP, OR1F1, TIPE2, SCARNA14, C16orf86, RRP8, SNORD58C, HIGD1C, LINC00852,
MIR758, SNORA56, PCDHGB4, MIR1182, LOC728024, SCARNA3, SNORD109B, HSPB9, SNORA67, SNORA5C, LOC100303749, PIK3C2B, ZMAT2, MIR941-4, MIR4672, PCDHGB3, SNORA53, SNORA10, MIR323A, SNORD42A, NDUFS3, RHOF, KCNK7, GPR146, MIR4732,
LINC00294, MIRLET7D, MIR2467, GDI1, RPL13P5, SNORD115-22, MIR153-2, HSPE1-MOB4, SNORD4B, LCOR, SNORA70D, SNORA11B, HSPD1, SLED1, MIR126, MGAT5, SNORD115-47, SNORD34, DPH3P1, CD27, MIR107, SNORD83B, KLKB1, RPS15A, MIR4653,
MIR941-3, POLR2C, SNORD113-7, LOC100505716, CYP3A5, MIR671, ZNF552, MIR3127, FERMT3, KDM6B, SCARNA11, OR10AD1, CNOT2, SNORA5A, CBY3, ASPRV1, MIR941-2, SNORD35A, ZNHIT2, ADAM20, CYCSP52, SNORA72, SNORD97, DCLRE1B, AP4B1,
SCARNA5, RNASEK-C17orf49, LOC441455, MIR641, TP53TG5, MIR4648, DENND2A, SH3GL1P2, MIR3126, SNORD119, MIR451A, MIR4517, CCDC121, TRIM78P, PHLPP2, CTAGE7P, MIR451B, MIR181B1, DNAJB7, SNORD66, SNORA25, MIR4747, MIR637, CATSPER3, ZSCAN16,
HSPE1, MIR5047, MIR1197, MIR4315-2, FLJ42393, ZGLP1, PPIEL, MIR302C, LRFN1, MIR4742, RNASEK, CHST5, GNB3, AGER, MIR744, MIR127, MIR300, MIR21, SPI1, MYH3, TNFAIP8L2-SCNM1, CDK3, DSTNP2, SNORD88B

Gene list: H3K36me3_Brain Anterior Caudate
